Transcription factor: ZNF182 (zinc finger protein 182)
Species: Homo sapiens
Database: ChEA3 tissue library, innate immunity
Content: genes co-expressed with the factor in samples of this tissue

Co-expressed genes (300):
OR7E126P KRT18P63 USP4 RPS20P4 MCTS2 BTBD6P1 PPWD1 TRGV1 AK3P3 POLDIP3 ZNF317 COX6CP14 KLRA1P MTND4P9 RP11-90O23.1 MARK2P9 RPL23AP92 AC098614.1 RP11-874G11.1 MTND1P32 BMS1P21 MTCO3P43 MTND2P2 AMELX ZNF227
MTND3P10 GPBP1L1 RP11-81H14.4 OR1J1 RP11-480G7.2 TRAJ3 MTND4LP14 MTND4LP22 RP1-197J16.1 SPDYE14 OR2H4P RP11-111F5.6 ATP6V0E1P3 RP11-511B7.1 RP11-428G5.4 TRAJ4 ACTRT1 RP11-73E17.3 OR1R1 CTD-2323K18.2 RP11-812E19.9 SLC6A19 IGHV3-57 OMP ERVFRD-3
ZNF736 ZNF534 RP5-967N21.7 ZNF565 MSX2P1 RPS4XP10 SFRP5 AC073410.1 RP11-815I9.5 TVP23BP1 NF1P11 KRTDAP CYP4Z2P ELF1 RPL9P2 AF186192.5 PHACTR2P1 RP11-801G16.2 SNRPEP5 RP11-304C12.4 MTND5P26 IGHV3OR16-8 PPP1R3D RP11-20L24.1 AC064850.4
NF1P6 ZNF222 RPL7P61 OR2AG2 WDR33 MTND2P32 GZMH IGFL3 MTND4P26 ZNF137P IGBP1P4 IL12RB2 RP11-432B6.3 HMGN1P36 SLC5A8 SERPINA5 ZNF184 MORC3 AC008850.3 RP4-566D2.1 RP11-123C21.1 CEP192 DCAF4L1 CTA-313A17.3 CCDC197
HCG4 MED20 AC010677.5 IGHV3-71 VPS54 ZNF730 ZNF175 RP11-681N23.1 RP11-101E5.7 ZNF852 TRAPPC11 GGA3 RPL17P26 EXOC1 MROH5 C1orf146 CHUK ZNF142 ACIN1 ANTXRL KLF13 RMP64 NBPF19 PAIP1P1 TRAJ33
PLPBP BTBD18 PSMC1P9 RP11-686D22.3 RAB41 EOMES UBR2 CCDC17 TRAJ22 CATSPER3 ZNF615 HMGB1P31 WAC RP11-16L9.1 TRAJ42 NUP50 PSTK MYH8 ECEL1P2 RP11-505K9.4 TOMM20P2 CD8B IRAK4 AC084219.2 DHX8
SLC35B3 ZFAND4 RP11-744K17.8 RP11-686D22.7 RPS7P4 CH17-212P11.4 EDEM3 RXRB CEP20 DHX40P1 AASDH TRAJ32 FNTA SLBP ST13P2 SP3 CD46 RP11-453E17.3 SEPSECS ITCH AC125232.1 FTH1P22 AMMECR1 TRAPPC8 TMEM260
PORCN NSL1 DMXL2 NSMAF IKBKB TRAV5 NCOA4 SETDB2 GOLGA8IP MTCO2P2 RP4-730K3.3 PRKAA1 RP11-20I23.1 AC011290.5 INTS8 TSSK4 MAP3K2 SUV39H1 Z98941.1 NBPF10 EXOG CNOT1 QRICH1 MARCHF7 HASPIN
SLC30A6 CXADRP3 OLIG3 CD3D METTL18 SF3B1 IGIP BUB1B-PAK6 ASB7 ZNF782 DYNLT2 TTC31 THUMPD2 PRF1 ANKRD61 ZBTB33 PIWIL4 ZNF17 CD3G ZNF230 ZNF174 IGHV3-7 SNX1 ZSCAN32 ATP11B
PIK3R4 FASTKD1 ANKRD18EP LARP7 PIP4P1 ARK2N LSG1 NBPF26 ZBTB40 TAX1BP1 CEP85 MON2 PLD1 RNPC3 RP11-582E3.4 ZSWIM8 PRR5L RP11-615J4.4 API5 EVI2A GOLGA8J TREML3P PAXBP1 ZSCAN25 ASXL2
NPM1P30 WAPL NBPF12 WASHC5 CSGALNACT2 FAM13B RNF185 WDR37 SDCBP RP11-326C3.16 SLC22A15 EFCAB14 PHF20 NRDC PHF8 USP20 GLMN CTAGE7P ZNF281 SMCR8 MYL12A CERS2 TPP2 ANTXRLP1 SEC23IP
ZNF211 ZNF767P FBXO9 PTPRC ANKHD1-EIF4EBP3 UBXN4 CEP72 ZXDC ZKSCAN8P1 TFE3 CCDC77 NUP98 HARS2 POLK INTS6L MLH1 RANBP10 TMF1 RNF220 FBXO28 TBC1D20 FBXO38 IGHV3-64 EMID1 ABHD18
